Gene set: BLOOD MODULE 2 8 T CELLS
Species: Homo sapiens
Database: SignatureDB (Staudt laboratory)

Genes (112):
- ABLIM1
- TLE5
- AQP3
- ARHGEF18
- AXIN2
- BCL11B
- BIN1
- ABTB3
- ADPRM
- TRABD2A
- CAMK4
- CCR7
- CD28
- CD5
- CD6
- CD7
- CD96
- CHMP7
- CRTC3
- CYFIP2
- CYLD
- DGKA
- DPH5
- DPP4
- DYRK2
- ENO2
- EPHA4
- FCMR
- EEIG1
- RETREG1
- FAM171A1
- LRATD2
- FHIT
- FLT3LG
- FMNL3
- FOXP1
- GATA3
- GCN1
- HAPLN3
- HIVEP2
- HSD17B8
- IL23A
- INPP4B
- ITGA6
- ITK
- ITM2A
- GFOD3P
- TESPA1
- DENND11
- LDHB
- LDLRAP1
- LEF1
- LOC282997
- LOC439949
- ADGRL1
- LTB
- LTBP3
- LY9
- LZTFL1
- MAL
- MAML2
- MAN1C1
- MFHAS1
- MRTFB
- MTUS1
- ICE2
- NELL2
- NMT2
- NOSIP
- OCIAD2
- OXNAD1
- PASK
- PBXIP1
- PDK1
- JADE1
- PJA1
- PKIA
- PLEKHB1
- PLXDC1
- PMS2P11
- PRKCA
- PSIP1
- RASGRF2
- RASGRP1
- RCAN3
- RHOH
- RNF157
- RTTN
- S1PR1
- SATB1
- SEPTIN6
- SH3YL1
- SIDT1
- SIRPG
- SKAP1
- SLC7A6
- SNRPN
- STAT5B
- SUZ12
- TBC1D4
- TCF7
- TGIF2
- TMEM204
- TRAJ17
- TRMT11
- WDR74
- ZBTB25
- ZNF329
- ZNF711
- ZNF827
- ZNF84
- ZNHIT6
